Organism: Gallus gallus
Source: Gene Ontology annotations
Aspect: biological process
Evidence codes: IEA electronic annotation

Genes annotated directly (2):
- RHAG (Rh associated glycoprotein): involved in, IEA
- RHCG (Rh family C glycoprotein): involved in, IEA

Further genes annotated to more specific terms (250):
RAB20, SLC9A9, ATP6V0A2, GLRX3, ATP12A, SLC4A7, SLC9A7, TMEM87B, CAV1, ATP2C1, A0A8V0YBI2, GPHRB, ATP2A1, SLC30A8, SCNN1G, ASPH, SLC4A10, SLC4A2, ATP7B, HERPUD1, SLC9A6, SLC1A1, STC1, ATP2B1, TMEM163,
HSP90B1, ATP6AP1, SLC11A2, ATP13A4, ATP6V1G1, SCNN1B, MT3, CACNB4, ATP1B3, CHERP, ARF1, EGLN1, ATP1A1, CA2, ATP5B, ABCB7, EDN3, STIM2, IREB2, STK39, SLC39A8, CCDC47, CLCC1, A0A8V0Y3Y6, SLC26A6,
SLC39A5, NPTN, SLC4A11, WFS1, CHP1, CLN5, MYC, ATP1A2, CLN6, ANXA2, A0A8V0ZVA9, ATP6V1H, MCUB, SLC9A3, SLC4A5, GDF2, ROGDI, TRPC3, TRPC7, SLC30A1, SLC4A9, SLC9A4, ATP13A2, SLC45A2, YWHAE,
KCNK16, FTL, CACNB2, SLC9A8, MAIP1, CISD1, COX16, TF, KCTD17, SCNN1A, CP, SLC26A3, CASQ2, CYBRD1, PLN, KCNQ1, TRPC4, SLC7A11, THADA, MT4, UBE3A, SLC24A1, CDH23, ANXA6, ATP6V0D2,
KCNH1, TFRC, HCRTR2, CACNA1D, CHRNA7, FTH1, KCNMA1, SV2B, A0A8V0ZBY8, CDH5, SLC39A6, TMEM175, RAP1GDS1, SMDT1, LOC101748756, AFG3L2, SLC11A1, A0A8V0YWF9, LAMP1, CBWD1, ATP7A, SLC40A1, SCNN1D, SELENOK, CASR,
PPT1, SLC8A2, SLC9A2, ATP13A5, A0A8V0YTP2, CAV2, VAPB, TPCN2, ACO1, RAB39A, STOML2, TMCO1, SLC24A3, VMA21, DHRS7C, TM9SF4, RYR3, SYNPO, CFTR, BMP2, SLC8B1, ATP2A3, ISCU, SLC39A12, ATP6V0D1,
PDZD8, TRPV4, KCTD7, DRD4, MICU3, SLC4A8, KCNJ13, TMEM9, EDN2, STIM1, SLC24A5, FRRS1, CALB1, SLC39A13, SMAD5, NCOA4, HMOX1, ATP1B1, TCIRG1, A0A8V0X7R9, VPS54, TMEM199, LETM1, MCU, CNNM4,
ANKRD9, ATP2C2, LOC422276, CALB2, STC2, SLC39A10, ATP6V0A1, B2M, LOC100859230, ATP6V0A4, TMEM203, COX11, NUBP1, RGN, MINPP1, RMDN3, BMP6, ATP2B2, SLC35G1, ATP13A1, RAB38, ATP2B4, OSBPL2, CAV3, HEPHL1,
DMTN, TRPC6, SLC41A1, BAK1, GCM2, SLC30A5, TRPC5, OCA2, ATP6V1A, SLC4A3, TMEM165, ATP6V1D, MCUR1, TMC6, CD40, TMEM94, ATP2A2, MCOLN1, LAMP2, ATP6V1B2, SLC24A2, RYR2, PKHD1, TRPA1, CYB561A3,
RAB7A, SLC24A4, SLC30A10, PICALM, NPPC, PTH, SLC30A9, ATP1A3, SLC39A9, FBXL5, SLC30A7, TGM2, SCARA5, PACS2, SLC12A5, SLC4A1, HVCN1, WNK4, CALCA, ATP6AP1L, MICU2, ATP6AP2, SLC9A5, CYB561, ITPR1

GO term: intracellular monoatomic ion homeostasis
A homeostatic process involved in the maintenance of a steady state level of monoatomic ions within a cell. Monatomic ions (also called simple ions) are ions consisting of exactly one atom.
Identifier: GO:0006873
Synonyms: cellular monoatomic ion homeostasis
Parent terms: is a monoatomic ion homeostasis; is a intracellular chemical homeostasis
Child terms with annotated genes: intracellular monoatomic anion homeostasis (4); intracellular monoatomic cation homeostasis (246)
